Relations of Homo sapiens IQSEC3 in curated interaction databases, through Pathway Commons

IQSEC3 interacts with ANLN (BioGRID) [PMID 31586073]; DDX39A (BioGRID) [PMID 32393512]; PRKN (BioGRID) [PMID 35256949].